Organism: Homo sapiens
Source: Enrichr library Rare Diseases AutoRIF Gene Lists
Set type: genes associated with a disease
Resource: https://amp.pharm.mssm.edu/geneshot/

Genes (36):
FNTA JMY HIC2 FGR BHMT CPM NF1 GSR CD2 ZNF74 DMGDH CD4 SALL1 BAD INS RECQL4 HP BCR BUB1B NRAS CBL PGD PTER TOP3B AGA
IKBKB BHMT2 PTPN11 GOLGA7 LZTR1 UBE2V2 CLTCL1 RERE MOS KRAS MYC

Gene list: Mosaic trisomy 8
